# spicule muscle(WBbt:0006911)

Organism: Caenorhabditis elegans
Source: WormEnrichr library Anatomic Associations WormBase 2018
Set type: genes associated with an anatomical structure

Genes (21):
ace-1 acr-16 egl-5 egl-8 etr-1 gar-3 gsa-1 itr-1 lev-11 plc-3 plx-1 smp-1 tni-3 unc-103 unc-29 unc-38 unc-43 unc-45 unc-53 unc-55 unc-63
